decreased size
Drosophila melanogaster, FlyBase phenotype annotations (phenotypic class, or the anatomical structure affected)

A phenotype that is a decrease in the size of the whole body or some body part compared to wild-type.

Identifier: FBcv:0007508
Synonyms: reduced size
Parent terms: is a abnormal size
Child terms with annotated genes: decreased body size (209); atrophy (4)
Aspect: phenotypic class

Genes whose perturbation gives this phenotype (189):
- 14-3-3zeta (14-3-3zeta): 14-3-3ζ<K52N> (adult stage) PMID:36001342
- CG2145: Arlr<262> (adult stage, progressive) PMID:37803019; Arlr<364> (adult stage, progressive) PMID:37803019
- Sp1: Sp1<ΔBTD-box> (adult stage) PMID:32738261
- Gpdh1: Gpdh1<A10> (oogenesis) PMID:35536221
- sfl: sfl<KI.mNdst2> (adult stage) PMID:38616954; sfl<KI.mNdst1> (adult stage) PMID:38616954
- CG43693: coch<MI01960> (oogenesis) PMID:39965028
- msps: msps<146> (embryonic stage) PMID:34228717; msps<A> (embryonic stage) PMID:34228717
- Sulf1: Sulf1<ΔP1> (oogenesis, progressive) PMID:36897575
- Crtc: Crtc<25-3> (adult stage, semidominant) PMID:39093699
- nAChRalpha6: nAChRα6<DAS1> (larval stage) PMID:34074746
- tkv: tkv<C40Y-mCherry> (larval stage, recessive, somatic clone) PMID:29745898; tkv<C97R-mCherry> (larval stage, recessive, somatic clone) PMID:29745898
- CG46280: Trabd<4> (larval stage) PMID:38843396
- RpS24: RpS24<SH2053> (adult stage) PMID:35472319
- eya: eya<1> (adult stage) PMID:31950355
- Nrx-1: Nrx-1<273> (larval stage) PMID:39025931; Nrx-1<ΔPDZ-AT> (larval stage) PMID:39025931
- prtp: prtp<Δ1> (larval stage) PMID:39205673
- wcd: wcd<Ebox> (adult stage) PMID:35472319
- Rrp4: Rrp4<M39> (adult stage, somatic clone) PMID:31628467; Rrp4<M13> (adult stage, somatic clone) PMID:31628467; Rrp4<M44> (adult stage, somatic clone) PMID:31628467; 3 more
- m: m<1> (adult stage) PMID:34721959
- CASK: CASK<β-null> (pharate adult stage) PMID:37805506
- Rab23: Rab23<CRISPR> (adult stage) PMID:33666175
- Orc6: Orc6<35> (larval stage) PMID:33037049
- CG4511: PhLP3<EY13373> (spermatogenesis) PMID:39480878
- CG42795: blobby<null> (larval stage) PMID:39747038
- promL: promL<A3-1> (adult stage) PMID:34890558; promL<A3-1> (larval stage) PMID:34890558
- RpL32: RpL32<Ebox> (adult stage) PMID:35472319
- Rab10 (Rab10): Rab10<CRISPR> (adult stage) PMID:33666175
- CG4045: Mettl1<KO1> (oogenesis, recessive) PMID:39317727
- lncRNA:CR34335: lncRNA:CR34335<MB02722> (adult stage) PMID:39157585
- Lim1: Lim1<E9> (adult stage, somatic clone - tissue specific) PMID:38957438
- TER94: TER94<k15502> (larval stage, somatic clone) PMID:38710747
- Eb1: Eb1<04524> (embryonic stage) PMID:34228717; Eb1<5> (embryonic stage) PMID:34228717
- usp: usp<2> (adult stage, somatic clone) PMID:38096823
- ex: ex<697> (adult stage) PMID:32737445; ex<e1> (adult stage) PMID:32737445
- form3: form3<F958> (larval stage, recessive) PMID:40084430; form3<MI08774-GFSTF.2> (larval stage) PMID:40084430
- CG32069: Insep<N> (larval stage) PMID:40991444
- CG11857: Rer1<KO> (larval stage, somatic clone) PMID:38408084
- cbt: cbt<D41> (dominant, third instar larval stage) PMID:33558234; cbt<D41> (adult stage, somatic clone) PMID:33558234
- Hinfp: Hinfp<B> (pupal stage) PMID:34620709
- CTCF: CTCF<GE24185> (adult stage, female) PMID:34311130
- cert: cert<WT.cGa> (adult stage) PMID:36976648; cert<S149L> (adult stage) PMID:36976648
- CG14545: bbn<null> (female limited, recessive) PMID:40663062
- mir-8: mir-8<Δ-M> (adult stage) PMID:33892772
- RpL12 (Ribosomal protein L12): RpL12<K3A> (adult stage, semidominant) PMID:35981051; RpL12<K3Y> (adult stage, female) PMID:35981051
- hbn: hbn<15227> (embryonic stage) PMID:33993980; hbn<4028> (embryonic stage) PMID:33993980
- robo2: robo2<ΔIg1.4xHA> (embryonic stage) PMID:34411419
- ninaE (neither inactivation nor afterpotential E): ninaE<P37H.GMR> (adult stage) PMID:37464094
- SREBP: SREBP<189> (dominant) PMID:40038674
- Pka-C1: Pka-C1<H2> (embryonic stage) PMID:34382936
- Slbp: Slbp<10> (oogenesis) PMID:33408246; Slbp<ARA> (oogenesis) PMID:33408246; Slbp<Δ30> (oogenesis) PMID:33408246
- RabX6: RabX6<Gal4-KO> (adult stage) PMID:33666175
- Patronin: Patronin<EY05252> (adult stage, somatic clone) PMID:32737445
- mir-315: mir-315<KO> (larval stage) PMID:32107003
- tim: tim<Tag:FLAG,Tag:polyHis> (oogenesis) PMID:32541062
- wg: wg<hs.2sev> (adult stage) PMID:25369031
- CrebB: CrebB<Δ400> (adult stage, dominant) PMID:39093699
- slmo: slmo<1> (adult stage, somatic clone - tissue specific) PMID:39680501
- eIF2A: eIF2A<c00723> (adult stage, male, recessive) PMID:34278643
- Inx2: Inx2<A> (oogenesis, somatic clone) PMID:39965028
- path: path<dg50> (larval stage, nutrition conditional) PMID:32741363
- Rab18: Rab18<CRISPR> (adult stage) PMID:33666175
- CG6066: Nkap<1> (larval stage, somatic clone - Minute background) PMID:38059855
- jbug: jbug<30> (adult stage) PMID:34173831; jbug<133> (adult stage) PMID:34173831
- eIF2α: eIF2α<G0272> (larval stage) PMID:22500638
- tn: tn<ΔA> (second instar larval stage) PMID:32223900; tn<ΔA> (third instar larval stage) PMID:32223900
- ppan: ppan<Ebox> (adult stage) PMID:35472319
- sl: sl<CR01192-TG4.0> (adult stage, male) PMID:40862571
- Blimp-1: Blimp-1<17> (adult stage, somatic clone - tissue specific) PMID:35297965; Blimp-1<12> (adult stage, somatic clone - tissue specific) PMID:35297965
- Ankle2 (Ankle2): Ankle2<A> (larval stage) PMID:35871307
- Smn: Smn<Δ> (larval stage) PMID:33154379
- trol: trol<JO271.49> (larval stage) PMID:36343860
- upd3: upd3<Δ> (adult stage, dominant, conditional) PMID:34019841
- Rab3: Rab3<rup> (adult stage) PMID:33666175
- CG14435: detr<MB05816> (larval stage) PMID:38360932; detr<1> (larval stage) PMID:38360932
- pit: pit<Ebox> (adult stage) PMID:35472319
- PTP-ER: PTP-ER<hs.sev> (adult stage) PMID:14701731
- Vps13: Vps13<null> (female) PMID:32994170; Vps13<c03628> (female) PMID:32994170
- Art3: Art3<Ebox> (adult stage) PMID:35472319
- RpLP0-like: RpLP0-like<Ebox> (adult stage) PMID:35472319
- myo: myo<Δ1> (larval stage) PMID:38913612; myo<Δ1> (larval stage, recessive) PMID:32633716
- CG44249: miso<null> (adult stage) PMID:40169226
- 18w: 18w<js3> (larval stage) PMID:38996053
- hid: hid<Ala5.GMR> (adult stage, somatic clone - tissue specific) PMID:40416947; hid<GMR.PG> (adult stage) PMID:36858008; hid<GMR.PG> (adult stage) PMID:34827670; 2 more
- wam: wam<KO> (adult stage, male) PMID:32387369
- kibra: kibra<1-857.Ubi-p63E.GFP,Tag:FLAG> (adult stage) PMID:33555257; kibra<Ubi-p63E.GFP,Tag:FLAG> (adult stage) PMID:33555257; kibra<ΔWW2.Ubi-p63E.GFP,Tag:FLAG> (adult stage) PMID:33555257
- Mhc: Mhc<1> (adult stage) PMID:33033063
- miPEP-8: miPEP-8<alt> (adult stage) PMID:33892772
- Rab40: Rab40<CRISPR> (adult stage) PMID:33666175
- Torsin: Torsin<KO78> (larval stage) PMID:34313336
- Ubx: Ubx<1> (embryonic stage) PMID:40613713
- tau: tau<KO> (embryonic stage) PMID:34228717
- Nuak: Nuak<17289> (P-stage) PMID:32320396
- Pen: Pen<D14> (adult stage) PMID:31965871; Pen<mbmB> (adult stage, recessive) PMID:31965871
- Mat89Ba (Maternal transcript 89Ba): Mat89Ba<Ebox> (adult stage) PMID:35472319
- lin: lin<G2> (adult stage, somatic clone - tissue specific) PMID:39137945
- grim: grim<GMR.PC> (adult stage) PMID:34827670; grim<GMR.PC> (adult stage) PMID:40416947
- Tsen54: Tsen54<MI03405> (third instar larval stage) PMID:35132432; Tsen54<e02731> (third instar larval stage) PMID:35132432
- Rab32: Rab32<ltd-1> (adult stage) PMID:33666175
- ds: ds<Cr+:V5> (adult stage) PMID:39503213; ds<ΔICD.EGFP> (larval stage) PMID:39373700; ds<ΔICD> (adult stage) PMID:39373700; 5 more
- daw: daw<ex11> (larval stage) PMID:32633716
- H: H<mutNLS3NES> (adult stage, dominant) PMID:38790181; H<mutNLS3NES> PMID:38790181; H<FA> (adult stage, dominant) PMID:38790181; 4 more
- CG18190 (uncharacterized protein): EB-SUN<KO> (oogenesis) PMID:39475714
- Sgsf: Sgsf<KO> (larval stage) PMID:35196492
- cbc: cbc<T7-1> (third instar larval stage) PMID:35132432; cbc<e00083> (third instar larval stage) PMID:35132432
- Pkcdelta: Pkcδ<e04408> (adult stage) PMID:32753389
- udd: udd<1> (adult stage) PMID:35037046; udd<0683-G4> (adult stage) PMID:35037046
- WASp: WASp<1> (oogenesis) PMID:33912915
- Rab4: Rab4<Gal4-KO> (adult stage) PMID:33666175
- Ccn: Ccn<MI03160-TG4.un> (oogenesis) PMID:36602539
- CCHa2: CCHa2<CR-1> (pupal stage) PMID:35347148
- Rab21: Rab21<CRISPR> (adult stage) PMID:33666175
- Dph5: Dph5<Ebox> (adult stage) PMID:35472319
- SpdS: SpdS<Ebox> (adult stage) PMID:35472319
- CG7601: CG7601<KO> (spermatogenesis) PMID:39739532
- rpr: rpr<GMR.PW> (adult stage) PMID:34827670; rpr<GMR.PW> (adult stage) PMID:36858008; rpr<GMR.PW> (adult stage) PMID:40416947
- shot: shot<3> (embryonic stage) PMID:34228717
- Yif1: Yif1<doc-1> (adult stage, recessive) PMID:34721959
- CG32121: tono<ΔZFs-HA> (P-stage) PMID:39163855; tono<1> (P-stage) PMID:39163855; tono<2> (P-stage) PMID:39163855; 1 more
- Nemp: Nemp<RR1> (adult stage) PMID:32923640
- mio: mio<ko2> (oogenesis) PMID:36577058
- hkb: hkb<351> (embryonic stage) PMID:38275142; hkb<391> (embryonic stage) PMID:38275142; hkb<121> (embryonic stage) PMID:38275142; 3 more
- RpS12: RpS12<G97D> (adult stage, female) PMID:31841522
- bi: bi<Qd-For> (third instar larval stage) PMID:25781970
- fru (fruitless): fru<GAL4.P1.D> (adult stage, male) PMID:33326795
- dachs (dachs): dachs<GC13> (larval stage) PMID:39373700
- Caf1-55: Caf1-55<p55-1> (larval stage) PMID:37843278
- Rab30: Rab30<Gal4-KO> (adult stage) PMID:33666175
- p53: p53<GMR.Ex> (adult stage) PMID:34827670
- Ssrp: Ssrp<G2947> (larval stage, somatic clone) PMID:38719542
- Gp93: Gp93<3> (adult stage, somatic clone - tissue specific) PMID:39965405
- sxc: sxc<H596F> (larval stage) PMID:39535175; sxc<K872M> (larval stage) PMID:39535175; sxc<C941Y> (larval stage) PMID:39535175
- dpy: dpy<D> (adult stage, dominant) PMID:34721959; dpy<DvlG5> (adult stage, dominant) PMID:34721959
- Sesn (Sestrin): Sesn<L431E> (adult stage, female) PMID:35859173
- vas: vas<EP812> (spermatogenesis) PMID:39184915
- drosha: drosha<W1123X> (larval stage) PMID:35405010; drosha<Q938X> (larval stage) PMID:35405010; drosha<Q884X> (larval stage) PMID:35405010; 1 more
- Ciao1: Ciao1<Δ60> (adult stage, somatic clone) PMID:32404863
- Atpalpha: Atpα<TTTF> (dominant, larval stage) PMID:38767491; Atpα<A576T> (dominant, larval stage) PMID:38767491; Atpα<P579T> (dominant, larval stage) PMID:38767491; 3 more
- Top2 (Topoisomerase 2): Top2<suo1> (adult stage, dominant) PMID:34453033
- ecd: ecd<1> (adult stage, heat sensitive) PMID:33444449; ecd<Δ> (adult stage) PMID:33444449
- Shmt: Shmt<m3-5> (larval stage, somatic clone) PMID:36896963
- hts: hts<I775fs> (female) PMID:32883702; hts<R913fs> (female) PMID:32883702
- CG12942 (uncharacterized protein): dumpless1<ΔZAD> (egg stage) PMID:41057363
- RpS3: RpS3<1> (adult stage, dominant) PMID:30947023; RpS3<2> (adult stage, dominant) PMID:30947023
- betaTub60D: βTub60D<Pin-1> (adult stage, dominant) PMID:35111755
- arr: arr<m7> (larval stage, somatic clone) PMID:33139721
- disp (dispatched): disp<S037707> (larval stage) PMID:33028613
- tous: tous<MB01614> (adult stage, male) PMID:34822845
- srl: srl<KG08646> PMID:41343573
- per: per<01> (larval stage) PMID:33763414
- Myc: Myc<P0> (adult stage) PMID:37935464
- Tnpo: Tnpo<G736D> (adult stage, somatic clone - tissue specific) PMID:34314705
- Atg8a (Autophagy-related 8a): Atg8a<3-1> (adult stage, recessive) PMID:38701988; Atg8a<3-31> (adult stage, recessive) PMID:38701988
- scrib: scrib<1> (larval stage, somatic clone - tissue specific) PMID:33919765
- RpS20: RpS20<Ebox> (adult stage) PMID:35472319
- tra: tra<KO.Cherry> (adult stage, female, recessive) PMID:39138201
- RpS23: RpS23<R67K> (adult stage) PMID:33495632
- alphaTub67C: αTub67C<3> (spermatogenesis) PMID:34017013
- dock: dock<04723> (maternal effect) PMID:33912915; dock<k13421> (germline clone, oogenesis, semidominant) PMID:33912915; dock<04723> (germline clone, oogenesis) PMID:33912915
- Rab27: Rab27<Gal4-KO> (adult stage) PMID:33666175
- Nepl15: Nepl15<ko88> (adult stage) PMID:33483521; Nepl15<ko67> (adult stage) PMID:33483521; Nepl15<ko88> (larval stage) PMID:33483521; 1 more
- dally: dally<gem> (adult stage) PMID:35609633
- Rab19: Rab19<Gal4-KO> (adult stage) PMID:33666175
- Cyp6g2: Cyp6g2<KO> (oogenesis) PMID:38741075
- Dlg5: Dlg5<Ex13> (larval stage, somatic clone) PMID:32552730
- nord: nord<3D> (adult stage) PMID:35037619; nord<22A> (adult stage) PMID:35037619; nord<MI06414> (adult stage) PMID:35037619; 1 more
- Nup44A: Nup44A<Δ15> (oogenesis) PMID:36577058
- babo: babo<AΔ7> (larval stage) PMID:38913612; babo<CΔ9> (larval stage) PMID:38913612; babo<AΔ9> (larval stage) PMID:38913612; 1 more
- Rab14: Rab14<CRISPR> (adult stage) PMID:33666175
- otp: otp<1024> (embryonic stage) PMID:33213520; otp<GT> (embryonic stage) PMID:33213520; otp<13064> (embryonic stage) PMID:33213520
- cry: cry<01> (larval stage) PMID:33763414
- peg: peg<Del1> (third instar larval stage) PMID:34580289
- stai: stai<KO> (larval stage) PMID:34228717; stai<KO> (embryonic stage) PMID:34228717
- Nop56: Nop56<Ebox> (adult stage) PMID:35472319
- baf: baf<gfpA13T> (oogenesis) PMID:36842139
- ana3: ana3<unspecified> (larval stage) PMID:36970983
- hpo (hippo): hpo<4A-431T.αTub84B.FRT.Tag:FLAG> (pupal stage, somatic clone - tissue specific) PMID:33404503; hpo<KS240> (adult stage) PMID:32737445
- Su(z)2: Su(z)2<handC-GFP1.1> (adult stage) PMID:25714570
- numb: numb<1> (embryonic stage) PMID:39334829; numb<EY03852> (embryonic stage) PMID:39334829; numb<EY03840> (embryonic stage) PMID:39334829
- jhamt: jhamt<2> (oogenesis) PMID:38741075
- Ras85D (Ras oncogene at 85D): Ras85D<V12.GMR> (adult stage) PMID:37140455
- Smox: Smox<F4> (larval stage) PMID:38913612
- Tre1: Tre1<attP> (adult stage, somatic clone) PMID:38096817
- CG41128: Mic10b<KO> (spermatogenesis) PMID:38253420
- wdp: wdp<KO.ΔCDS> (oogenesis, progressive) PMID:36897575
- hyx: hyx<w12-46> (somatic clone) PMID:36223339; hyx<HT622> (somatic clone) PMID:36223339
- Ykt6: Ykt6<C> (germline clone, oogenesis) PMID:34856414
- psidin: psidin<55D4> (adult stage, somatic clone) PMID:32559195; psidin<85D1> (adult stage, somatic clone) PMID:32559195
- mnb: mnb<d419> (P-stage) PMID:27601662; mnb<d419> (larval stage) PMID:27601662
- Mitf: Mitf<129> (larval stage) PMID:38776620

Further genes annotated to more specific terms (189):
Cdk4, blw, PheRS-m, Hr4, MBD-like, Ctps, Esyt2, klu, Srrm1, Dbct, dsb, Ddx1, Alas, Lrrk, Iswi, shf, CSN4, bun, rp, Adck1, CSN8, Chsy, AspRS, Ns3, Zyx,
pig, hob, Exd2, Glyp, P5CDh1, ttm50, tor, M(2)58F, Orct2, Atf3, shr, Marf, gbb, Pngl, foxo, std, SCCRO3, pph, wrd, Nf1, gammaCOP, lin-28, teq, Tctp, DAAM,
tyn, twf, CycC, schlank, clu, Srrm234, Caf1-105, tw, pzg, Noc1, Nopp140, flw, Act57B, Mcm6, Col4a1, RpS26, Rheb, sNPF, Rpn10, rk, PolrMT, Hcf, Akt, mi, Tps1,
sturkopf, Hand, Pex3, we, M(2)53, Gem3, Max, S6k, atl, Mcm10, ApepP, mTerf3, Coq2, mTor, mip130, slm10A, AMPKalpha, CG8093, obst-A, BHD, InR, Hph, upd2, Lrp4, GPHR,
AIF, Orai, PNPase, Nup154, Ddc, Tango14, Ndg, Alk, Ilp6, Tb, e(y)3, Vein-dominant, scny, Mesh1, mrn, Lnk, ATP7, btsz, pros, apn, drd, PIP4K, Ide, tbd, Lk6,
mir-ban, amon, Pi3K92E, step, yki, RpL27A, Sln, RNaseZ, Hrb27C, shv, chico, uif, Pi3K21B, Rpt4, RpS21, sbr, scat, uex, dve, Pez, Gasp, Atg1, Sec6, Slik, rst,
nclb, CycG, Actn, eIF4EHP, Pdk1, pix, park, Stim, Pdp1, Glys, p38b, Mybbp1A, Nelf-A, CIA30, RanBPM, boss, Nop60B, Tcs3, CG4743, fh, CycD, lilli, Lerp, ome, Urm1,
Arc1, Nnk, Lst8, Echs1, rictor, osi, Rassf, fz2, Wdr24, y, pdgy, PolG1, sby, ven
